Organism: Danio rerio
Source: Alliance of Genome Resources disease annotations
Evidence codes: IEA electronic annotation

Associated genes (3):
- serpina1 (serpin peptidase inhibitor, clade A (alpha-1 antiproteinase, antitrypsin), member 1): implicated via orthology, IEA based on SERPINA1 (Hsa)
- serpina1l (serine (or cysteine) proteinase inhibitor, clade A (alpha-1 antiproteinase, antitrypsin), member 1, like): implicated via orthology, IEA based on SERPINA1 (Hsa)
- zgc:113828 (zgc:113828): implicated via orthology, IEA based on SERPINA1 (Hsa)

Disease: chemical colitis
A colitis caused_by introduction of various chemicals.
Identifier: DOID:0060186
Parent terms: is a colitis
